Phenotype: Reduced erythrocyte glutathione reductase activity
Species: Homo sapiens
Database: Human Phenotype Ontology gene annotations
Description: Activity of glutathione reductase (EC 1.6.4.2) in erythrocytes below the lower limit of normal.
Identifier: HP:6000525
Parent terms: is a Abnormal erythrocyte enzyme concentration or activity

Genes with this phenotype in their diseases (1):
- GSR (glutathione-disulfide reductase): hemolytic anemia due to glutathione reductase deficiency (OMIM:618660, 2/2)
